Organism: Mus musculus
Source: Alliance of Genome Resources disease annotations
Evidence codes: IEA electronic annotation; TAS traceable author statement

Associated genes (1):
- Gnptab: implicated, TAS (Gnptab<tm1Dkji>) PMID:26857995; TAS (Gnptab<Gt(OST97730)Lex>) PMID:17962477; TAS (Gnptab<nym>) PMID:25107912; 1 more | implicated via orthology, IEA based on GNPTAB (Hsa), gnptab (Dre)

Disease: mucolipidosis II alpha/beta
A mucolipidosis that is characterized by short stature, skeletal abnormalities, cardiomegaly, and developmental delay, caused by a defect in proper lysosomal enzyme phosphorylation and localization, which results in accumulation of lysosomal substrates, and that has material basis in homozygous or compound heterozygous mutation in the GNPTAB gene.
Identifier: DOID:0080070
Synonyms: ICD; I-cell disease; I-cell diseases; inclusion-cell disease; mcolipidosis II alpha/beta; ML II
Parent terms: is a mucolipidosis; is a glycoproteinosis; is a Multiple Abnormalities
